Regulator (lncRNA or gene): miR-675
Species: Homo sapiens
Database: LncTarD

Targets reported both ways (1):
- H19 (H19 imprinted maternally expressed transcript): Liver cancer, epigenetic regulation, tumorigenesis(+); Gastric cancer, sponge, cell proliferation(+);apoptosis process(-); PMID 26376677, 30447342
